GO term: protein serine kinase activity
Species: Escherichia coli K-12
Database: Gene Ontology annotations
Description: Catalysis of the reactions: ATP + protein serine = ADP + protein serine phosphate.
Identifier: GO:0106310
Synonyms: protein-serine kinase activity
Parent terms: is a protein kinase activity
Child terms with annotated genes: [isocitrate dehydrogenase (NADP+)] kinase activity (1)
Aspect: molecular function
Evidence codes: EXP inferred from experiment; IDA direct assay; IEA electronic annotation

Genes annotated directly (4):
- hipA (serine/threonine-protein kinase toxin HipA): enables, IEA
- kdpD (sensor histidine kinase KdpD): enables, IDA PMID:38622146
- srkA (stress response kinase A): enables, EXP PMID:17302814; IEA
- yeaG (protein kinase YeaG): enables, EXP PMID:33889145

Further genes annotated to more specific terms (1):
- aceK (isocitrate dehydrogenase kinase/phosphatase)
